# nucleolar ribonuclease P complex (GO:0005655)

Organism: Mus musculus
Source: miEAA, GO Annotations indirect mature

microRNAs (3):
- mmu-miR-137-3p
- mmu-miR-21a-5p
- mmu-miR-590-5p
